Choroid plexus cyst
Homo sapiens, Human Phenotype Ontology gene annotations

A cyst occurring within the choroid plexus within a cerebral ventricle.

Identifier: HP:0002190
Parent terms: is a Abnormal choroid plexus morphology

Genes with this phenotype in their diseases (13):
- DST (dystonin): lethal congenital contracture syndrome 12 (OMIM:621511, 1/1)
- EXOC8 (exocyst complex component 8): neurodevelopmental disorder with microcephaly, seizures, and brain atrophy (OMIM:619076, 1/3)
- FH (fumarate hydratase): fumaric aciduria (OMIM:606812)
- FOXF1 (forkhead box F1): alveolar capillary dysplasia with misalignment of pulmonary veins (OMIM:265380, 1/37)
- IFT43 (intraflagellar transport 43): short-rib thoracic dysplasia 18 with polydactyly (OMIM:617866, 1/2)
- JKAMP (JNK1/MAPK8 associated membrane protein): neurodevelopmental disorder with seizures and impaired intellectual and language development (OMIM:621533, 1/13)
- NEDD4L (NEDD4 like E3 ubiquitin protein ligase): periventricular nodular heterotopia 7 (OMIM:617201, 1/7)
- NPHP3 (nephrocystin 3): Meckel syndrome 7 (OMIM:267010, 1/7)
- PHGDH (phosphoglycerate dehydrogenase): Neu-Laxova syndrome 1 (OMIM:256520)
- SETBP1 (SET binding protein 1): Schinzel-Giedion syndrome (ORPHA:798, occasional)
- ZBTB18 (zinc finger and BTB domain containing 18): intellectual developmental disorder, autosomal dominant 22 (OMIM:612337, 1/1)
- ZFX (zinc finger protein X-linked): intellectual developmental disorder, X-linked, syndromic 37 (OMIM:301118, 2/13)
- ZSWIM6 (zinc finger SWIM-type containing 6): Acromelic frontonasal dysplasia (ORPHA:1827, frequent); acromelic frontonasal dysostosis (OMIM:603671, 2/4)
